Organism: Caenorhabditis elegans
Source: WormEnrichr library GO Molecular Function AutoRIF Predicted zscore
Set type: genes predicted for the term from their co-expression with genes already linked to it

Genes (200):
mex-6, zyg-11, bltp-2, hmp-1, jmjd-2, isw-1, zfp-1, mel-11, npp-8, vab-1, smc-4, fsn-1, zer-1, noca-1, coh-1, ten-1, lex-1, swsn-1, rig-4, htz-1, pig-1, mig-38, dvc-1, meg-2, npp-3,
pcmd-1, tres-1, C50B6.3, ZK524.4, tam-1, ccz-1, hrpf-2, F12F6.1, par-3, ced-4, tag-266, tol-1, lin-13, top-2, F23D12.2, cdc-25.2, pup-2, prp-8, dpff-1, ZC53.1, swsn-4, rbr-2, F36D4.5, R09F10.3, mes-1,
R05H10.3, ulp-2, kin-4, mys-1, hsr-9, csb-1, cfp-1, pis-1, unc-40, let-711, T20F5.6, unc-59, gon-14, lsy-12, puf-6, rif-1.1, daf-18, gck-2, spr-5, set-16, daf-1, egl-27, pqn-59, lin-54, tbc-20,
ZK829.9, pola-1, dcap-2, zipt-11, hel-1, efn-4, gex-2, spn-4, sam-4, pqe-1, ZK484.3, mcd-1, zen-4, K09E3.7, hcp-6, nrd-1, sin-3, aap-1, srgp-1, pos-1, mrck-1, age-1, smk-1, ced-5, npp-7,
icp-1, nyn-2, F48A11.4, efl-1, sax-7, ccr-4, asd-1, plk-1, dip-2, sup-17, chdp-1, meg-1, ztf-8, apr-1, cnt-2, B0511.12, pole-1, picc-1, lag-1, mes-4, rict-1, wnk-1, mcm-7, C50F2.2, trcs-2,
T09B9.1, supr-1, cdc-14, swsn-7, rcor-1, ani-1, snrp-200, baz-2, C33A11.2, nhr-20, brf-1, sumv-1, K10C3.4, cam-1, ubr-5, hst-6, let-526, W05H9.2, csk-1, citk-1, ced-9, ceh-58, pbrm-1, phf-10, hsf-1,
pqn-51, grld-1, scc-1, wdr-20, dpy-21, cyk-4, dnj-5, mask-1, gfl-1, cdl-1, tlk-1, mex-5, dscc-1, mtm-3, lat-1, dpy-28, gld-3, let-418, hrpa-1, mbk-2, maco-1, orc-4, jhdm-1, C32D5.10, emb-5,
aka-1, gon-4, unc-71, xpo-1, scc-3, gsox-1, bet-2, trpp-9, npp-10, sur-6, him-1, sur-2, tbp-1, ergo-1, Y50D4C.6, hmp-2, ing-3, panl-3, C41D11.3, mrg-1, M01E5.3, capg-1, cbp-1, F31A3.5, lsd-1

Gene set: ubiquitin protein ligase binding (GO:0031625)
